# protein localization to chromosome

Organism: Homo sapiens
Source: miEAA, miRPathDB GO Biological process mature

microRNAs (12):
- hsa-miR-615-3p
- hsa-miR-26a-5p
- hsa-miR-935
- hsa-miR-1301-3p
- hsa-miR-215-5p
- hsa-miR-29b-1-5p
- hsa-miR-192-5p
- hsa-miR-193b-3p
- hsa-miR-210-3p
- hsa-miR-100-5p
- hsa-miR-22-3p
- hsa-miR-572
